Lepus brachyurus: curated Gene Ontology annotations
Source: UniProt-GOA
Evidence codes: ISS sequence or structural similarity

mitochondrial inner membrane (cellular component, GO:0005743)
- MT-CYB (Cytochrome b): located in, ISS
